# regulation of Ral protein signal transduction

Organism: Canis lupus familiaris
Source: Gene Ontology annotations
Aspect: biological process
Evidence codes: IBA biological aspect of ancestor

Any process that modulates the frequency, rate or extent of Ral protein signal transduction.

Genes annotated directly (1):
- RALGPS2 (Ral GEF with PH domain and SH3 binding motif 2): involved in, IBA

Identifier: GO:0032485
Parent terms: is a regulation of small GTPase mediated signal transduction
Regulates: regulates Ral protein signal transduction
